Organism: Homo sapiens
Source: Enrichr library DisGeNET
Set type: genes associated with a disease
Resource: https://www.disgenet.org

Genes (17):
POU2AF1, IKBKG, IL12A, UNG, CD40, IRF5, TNFSF15, XIAP, TNPO3, SH2D1A, MMEL1, SPIB, CD40LG, FASLG, FAS, IL12RB1, CASP10

Gene list: Increased IgM level
